# tectal ventricle

Organism: Danio rerio
Source: ZFIN single-gene phenotypes, by affected structure or process
Aspect: zebrafish anatomy

Genes whose perturbation gives this phenotype (49):
- kcnb1 (potassium voltage-gated channel subfamily B member 1): (decreased size) kcnb1<sq301/sq301> ZDB-PUB-161013-4
- nes (nestin): (dilated) AB + MO1-nes ZDB-PUB-100223-59
- disc1 (DISC1 scaffold protein): (decreased size) WT + MO5-disc1 ZDB-PUB-110901-1; (decreased size) disc1<fh291/fh291> (AB) ZDB-PUB-110901-1
- lamc1 (laminin subunit gamma 1): (decreased size) lamc1<m86/m86> ZDB-PUB-081217-2
- mid1ip1b (MID1 interacting protein 1b): (decreased size) WT + MO1-mid1ip1b ZDB-PUB-180904-2; (epithelial tube formation decreased occurrence) WT + MO1-mid1ip1b ZDB-PUB-180904-2
- ful: (decreased size) ful<m133/m133> ZDB-PUB-081217-2
- lrrc8aa (leucine rich repeat containing 8 VRAC subunit Aa): (decreased area) AB + MO3-lrrc8aa ZDB-PUB-200118-1; (decreased area) AB + CRISPR1-lrrc8aa + CRISPR2-lrrc8aa + CRISPR3-lrrc8aa + CRISPR4-lrrc8aa ZDB-PUB-200118-1
- armc9 (armadillo repeat containing 9): (cilium decreased length) armc9<zh504/zh504> ZDB-PUB-200527-4; (cilium decreased length) armc9<zh503/zh503> ZDB-PUB-200527-4; (cilium decreased length) armc9<zh505/zh505> ZDB-PUB-200527-4; 5 more
- mixl1 (Mix paired-like homeobox): (collapsed) mixl1<s9/s9> ZDB-PUB-000616-3
- pomt2 (protein-O-mannosyltransferase 2): (increased ratio brain) pomt2<zf3886/zf3886> (AB/TU) ZDB-PUB-221212-6; (increased size) pomt2<zf3886/zf3886> (AB/TU) ZDB-PUB-221212-6
- atp1a1a.1 (ATPase Na+/K+ transporting subunit alpha 1a, tandem duplicate 1): (decreased size) atp1a1a.1<to273a/to273a> ZDB-PUB-081217-2
- gak (cyclin G associated kinase): (increased size) WT + MO1-gak ZDB-PUB-100126-1
- zic2a (zic family member 2 (odd-paired homolog, Drosophila), a): (malformed) WT + MO3-zic2a ZDB-PUB-070122-30
- vwc2l (von Willebrand factor C domain containing 2 like): (morphology) WT + MO2-vwc2l ZDB-PUB-091101-10; (morphology) WT + MO1-vwc2l ZDB-PUB-091101-10
- esa: (decreased size) esa<m725/m725> ZDB-PUB-081217-2
- pank2 (pantothenate kinase 2): (hydrocephalic) ia50Tg; vu234Tg + MO1-pank2 ZDB-PUB-151019-5; (hydrocephalic) ia50Tg + MO1-pank2 ZDB-PUB-151019-5
- vwc2 (von Willebrand factor C domain containing 2): (malformed) WT + MO1-vwc2 ZDB-PUB-170428-4; (malformed) WT + MO2-vwc2 ZDB-PUB-170428-4
- slc2a1a (solute carrier family 2 member 1a): (increased size) WT + MO2-slc2a1a ZDB-PUB-060323-23; (increased size) WT + MO1-slc2a1a ZDB-PUB-060323-23
- pgap3 (post-GPI attachment to proteins phospholipase 3): (separated from tectal ventricle) AB + MO1-pgap3 + MO4-tp53 ZDB-PUB-200731-13
- cldn5a (claudin 5a): (decreased volume) AB + MO2-cldn5a + MO4-tp53 ZDB-PUB-100119-19; (decreased volume) AB + MO2-cldn5a ZDB-PUB-100119-19
- dyrk1aa (dual-specificity tyrosine-(Y)-phosphorylation regulated kinase 1A, a): (increased size) dyrk1aa<krb1/krb1> ZDB-PUB-171013-11
- ndr1 (nodal-related 1): (morphology) ndr1<cz35/cz35> ZDB-PUB-071118-44
- lamb1a (laminin subunit beta 1a): (decreased size) lamb1a<hi1113bTg/hi1113bTg> ZDB-PUB-081217-2
- ccdc57 (coiled-coil domain containing 57): (increased area) ccdc57<ouc2034/ouc2034> ZDB-PUB-230303-42; (dilated) ccdc57<ouc2034/ouc2034> ZDB-PUB-230303-42
- gba1 (glucosylceramidase beta 1): (macrophage increased size) gba1<sh391/sh391> (TL) ZDB-PUB-150918-13
- ambra1b (autophagy and beclin 1 regulator 1b): (hydrocephalic) WT + MO1-ambra1b ZDB-PUB-130201-15
- lnf: (decreased size) lnf<m551/m551> ZDB-PUB-081217-2
- ogg1 (8-oxoguanine DNA glycosylase): (decreased width) WT + MO1-ogg1 ZDB-PUB-131029-13
- birc6-as2 (birc6 antisense RNA 2): (distended) WT + MO1-birc6-as2 + MO2-birc6-as2 ZDB-PUB-120109-1; (distended) WT + MO3-birc6-as2 ZDB-PUB-120109-1
- vars1 (valyl-tRNA synthetase 1): (morphology) vars1<lv101/lv101> ZDB-PUB-190214-3
- med12 (mediator complex subunit 12): (decreased size) med12<ta76b/ta76b> ZDB-PUB-081217-2
- klf4 (KLF transcription factor 4): (increased size) AB + MO2-klf4 ZDB-PUB-110629-13; (increased size) AB + MO1-klf4 + MO2-klf4 ZDB-PUB-110629-13; (increased size) AB + MO1-klf4 ZDB-PUB-110629-13
- med14 (mediator complex subunit 14): (decreased size) med14<m673/m673> ZDB-PUB-081217-2
- psen1 (presenilin 1): (increased size) WT + MO3-psen1 ZDB-PUB-090706-9
- sfpq (splicing factor proline/glutamine-rich): (decreased size) WT + MO1-sfpq ZDB-PUB-070330-42; (decreased size) sfpq<tr241/tr241> ZDB-PUB-070330-42
- sox32 (SRY-box transcription factor 32): (collapsed) sox32<ta56/ta56> ZDB-PUB-991102-11
- zic5 (Zic family zinc finger 5): (malformed) WT + MO1-zic5 ZDB-PUB-070122-30
- psen2 (presenilin 2): (increased size) WT + MO2-psen2 ZDB-PUB-090706-9
- lgi1b (leucine rich glioma inactivated 1b): (hydrocephalic) WT + MO1-lgi1b ZDB-PUB-111117-19
- cep290 (centrosomal protein 290): (decreased size) cep290<sa1383/sa1383> ZDB-PUB-220614-4
- ambra1a (autophagy and beclin 1 regulator 1a): (hydrocephalic) WT + MO1-ambra1a ZDB-PUB-130201-15
- apc (APC regulator of WNT signaling pathway): (collapsed) apc<zf134/zf134> ZDB-PUB-090429-13
- togaram1 (TOG array regulator of axonemal microtubules 1): (cilium spatial pattern) togaram1<zh509/zh509> ZDB-PUB-200527-4; (cilium decreased length) togaram1<zh509/zh509> ZDB-PUB-200527-4; (cilium spatial pattern) togaram1<zh508/zh508> ZDB-PUB-200527-4; 3 more
- ndufb7 (NADH:ubiquinone oxidoreductase subunit B7): (decreased size) AB + MO1-ndufb7 ZDB-PUB-250303-21
- ca8 (carbonic anhydrase 8 (inactive)): (decreased width) AB/TU + CRISPR5-ca8 + CRISPR6-ca8 + CRISPR7-ca8 + CRISPR8-ca8 ZDB-PUB-240407-3
- myh10 (myosin, heavy chain 10, non-muscle): (morphology) AB + MO1-myh10 ZDB-PUB-141203-64
- lrrc8ab (leucine rich repeat containing 8 VRAC subunit Ab): (decreased area) AB + MO1-lrrc8ab ZDB-PUB-200118-1; (decreased area) AB + CRISPR1-lrrc8ab + CRISPR2-lrrc8ab + CRISPR3-lrrc8ab + CRISPR4-lrrc8ab ZDB-PUB-200118-1
- atoh7 (atonal bHLH transcription factor 7): (decreased size) atoh7<th241/th241> ZDB-PUB-241121-9
- kif6 (kinesin family member 6): (increased area) kif6<gw326/gw326> ZDB-PUB-181127-83

Identifier: ZFA:0000159
Synonyms: cerebral aqueduct; medial tectal ventricle; mesencephalic ventricle; mesencephalic vesicle; midbrain ventricle; ventriculus mesencephali
Parent terms: is a anatomical entity; is a multi-tissue structure; part of midbrain; part of ventricular system
